Organism: Homo sapiens
Source: Harmonizome dataset GeneRIF Biological Term Annotations
Set type: biological term
Association: gene-biological term associations from literature-supported statements describing functions of genes
Measurement: association by literature curation

Genes (15):
- ATF4 (activating transcription factor 4)
- CDT1 (chromatin licensing and DNA replication factor 1)
- CENPE (centromere protein E)
- CENPU (centromere protein U)
- CHEK1 (checkpoint kinase 1)
- CREB1 (cAMP responsive element binding protein 1)
- HAUS8 (HAUS augmin like complex subunit 8)
- HMGB1 (high mobility group box 1)
- MAD1L1 (mitotic arrest deficient 1 like 1)
- MAD2L1 (mitotic arrest deficient 2 like 1)
- NDC80 (NDC80 kinetochore complex component)
- NEK2 (NIMA related kinase 2)
- NUF2 (NUF2 component of NDC80 kinetochore complex)
- RB1 (RB transcriptional corepressor 1)
- TTK (TTK protein kinase)

Set: hec1
